spleen marginal zone
Mus musculus, Alliance of Genome Resources curated wild-type expression

Identifier: EMAPA:36650
Parent terms: part of spleen
Aspect: anatomical structure

Genes expressed here (7):
- Vcam1 (vascular cell adhesion molecule 1): (TS28, immunohistochemistry) PMID:16836587; (TS28, immunohistochemistry) PMID:7526952
- Aff1 (AF4/FMR2 family, member 1): (TS28, RNA in situ) PMID:9365243
- Napsa (napsin A aspartic peptidase): (TS28, RNA in situ) PMID:11575428
- Rtn1 (reticulon 1): (TS28, immunohistochemistry) PMID:33542915
- Fn1 (fibronectin 1): (TS28, immunohistochemistry) PMID:16836587
- Lyve1 (lymphatic vessel endothelial hyaluronan receptor 1): (TS28, immunohistochemistry) PMID:21705651
- Abcf1 (ATP-binding cassette, sub-family F member 1): (TS28, knock-in reporter) PMID:28542262
